# carrier pathway of mitochondrial protein import

Organism: Homo sapiens
Source: Rat Genome Database Pathway Ontology annotations
Evidence codes: IDA direct assay; TAS traceable author statement

The carrier pathway delivers many of the inner mitochondrial membrane proteins. These proteins are synthesized without a presequence.

Genes annotated directly (11):
- TOMM70 (translocase of outer mitochondrial membrane 70): TAS PMID:25980382
- TIMM22 (translocase of inner mitochondrial membrane 22): TAS PMID:14726512
- TIMM10B (translocase of inner mitochondrial membrane 10B): IDA PMID:14726512
- TOMM7 (translocase of outer mitochondrial membrane 7): TAS PMID:25980382
- TOMM20 (translocase of outer mitochondrial membrane 20): TAS PMID:25980382
- TOMM5 (translocase of outer mitochondrial membrane 5): TAS PMID:25980382
- TIMM10 (translocase of inner mitochondrial membrane 10): IDA PMID:14726512
- TOMM6 (translocase of outer mitochondrial membrane 6): TAS PMID:25980382
- TOMM22 (translocase of outer mitochondrial membrane 22): TAS PMID:25980382
- TOMM40 (translocase of outer mitochondrial membrane 40): TAS PMID:25980382
- TIMM9 (translocase of inner mitochondrial membrane 9): IDA PMID:14726512

Identifier: PW:0002138
Parent terms: is a mitochondrial protein import pathway
